YAP7 (Yap7p)
Saccharomyces cerevisiae, TFLink, small- and large-scale evidence

Targets (592):
PHM6, SPT4, YHC1, TCB2, CIS3, THI4, GYP7, RPI1, MRP17, CBC2, SUI1, MVD1, LYS1, RPL40A, NIS1, RPS1B, TIF6, URA4, SAG1, ALG9, PTP2, ATR1, AAD16, FLR1, ARF1,
ASA1, ABF2, DAP1, CUP1-2, COX13, STP3, BUL1, NSG1, LDS2, ENO1, PRM1, RIM1, MRI1, TEF1, CAJ1, RKI1, UBA4, PAT1, TDA4, NOP8, RPL40B, URA8, RPL10, ALO1, RPS18A,
RPL14B, SKM1, PIR3, RDL1, RPL27A, APE2, RPS10B, HNT1, AQY2, KRE1, RPL33B, PAU5, ECM38, EMC5, ERG3, RPL20B, NSE5, RPC10, SPC2, BCP1, ARG1, RPL8A, FIT2, ERR1, MEP1,
USA1, RPS21B, SEC9, HNM1, NHA1, HOL1, RPL8B, FBA1, LDS1, CYT2, APE1, HXT16, HEM3, LSM2, RIB4, RPL42B, RPL19B, AAD6, SSS1, SPT15, SCW4, FEX2, HIM1, RTS3, ATP2,
CTF8, RPL35A, TYS1, RPS23A, BAG7, RPL19A, DAL7, SBH2, INN1, ALT1, LEU2, BET4, IMD3, RPS27B, ROD1, RPL26A, STE3, PXA2, AIM46, ERR2, TVP23, SDO1, LEU1, CPA2, PYK2,
MF(ALPHA)2, MPS2, RPS29B, UBC9, SNQ2, YIF1, DIC1, RPL22B, TSL1, ICE2, RPL37A, MRX7, SAH1, ATP18, CDC1, AIM7, YHB1, SED1, MET3, VAM3, GTO3, HSP31, MMT1, MRPL24, YNK1,
DAN1, NOP10, PAI3, MAL11, RTG2, NIP7, ARR3, MLF3, JIP3, PRB1, UPS1, RPS1A, MDJ1, UME1, SUC2, RPL17B, HTA2, TNA1, RPL4A, RPS12, RPL41A, SRL1, RPS18B, RPL23A, IXR1,
SSP120, DTR1, DRE2, EXG2, SKP1, GPI15, RPS22B, RPL36A, POP5, TPS2, PFK27, RPS26B, TOM40, SFK1, GPI2, ADH5, BGL2, TKL1, PPQ1, CAF40, IMD2, AZR1, PMT4, CCW14, LTP1,
BUD19, ZPR1, EOS1, RPL43B, POP8, POM33, ISU2, GAR1, YCF1, YBT1, BUD20, FSH1, RPS24B, ERG11, MDL2, DSE2, RPL31B, ERR3, ADH6, VPS54, MSA1, WSS1, NRD1, NKP2, ADH2,
RPS3, SLT2, RRG9, PTM1, RPS6A, EXG1, FAA1, NAB3, ARR2, RPL41B, MRS4, DDP1, SSH1, NPL3, RPS17A, ANP1, SOL2, MATALPHA1, IST3, TDA7, ABP1, EDC2, AGA1, RDR1, FMP33,
DIE2, TIP20, UIP5, LAP2, YKT6, ZEO1, GPX2, MEK1, RTN2, MDH2, RPL22A, GDH1, TIM11, MDY2, YFH7, RIM101, RRN7, RPA12, GID8, OXA1, HMRA2, PRY2, BAS1, FEX1, RTC6,
TPD3, MFA1, ASI1, HOF1, EPT1, POR1, SME1, TRP2, PRM5, ADH1, GAS2, TGL5, RRD1, TEF4, GAS5, ROY1, RDS1, SOD2, FIT3, RPL4B, RSM10, BUD28, SAM1, SIP5, IBA57,
RPL11B, STE2, OST2, POR2, SEC66, RPS25B, RIB5, COX12, HEM1, ZRT3, RIM11, VPS25, CAM1, CST6, DMA1, FLC1, MFG1, BAR1, ACB1, IMP2, IME2, MTC4, RPS28B, YAT1, IRA2,
HUA1, RPL29, MRP21, CTS1, YFH1, SSY1, ARN2, RPL24A, MRP4, HMLALPHA1, ZRT1, RPL42A, BAT2, NUT2, RTS1, SWE1, LSB6, TIM10, DUG1, PSR1, RPL38, MSC3, TRX2, ENO2, SUA7,
LSM6, FMP23, RPL37B, YMR1, VNX1, ERG4, MCH4, CBF2, NMA2, RPL14A, TOS6, TAH18, AAD4, HTB1, LNP1, SPC3, RPS29A, LYP1, BAT1, RPS21A, CYS3, HER1, ISF1, RRS1, ACO1,
TDH1, BAP2, TIP1, YRR1, MCT1, ILV6, ZUO1, MPA43, RPS23B, ARG3, SMK1, ATX1, RPL24B, MUM2, GSH1, FUS1, RNR4, YPS3, ERG13, IMP2', NAR1, SPL2, NFU1, THI7, PFK2,
THR1, GLR1, COX7, SLG1, SHY1, ADO1, SFM1, RET3, CCS1, RPN10, DIG1, HMRA1, TIM12, TIF11, OYE2, MRPL4, QCR7, MCH5, VPS60, GPI16, VID27, PLB2, INM2, DPS1, PAU14,
LAP3, HOM3, RPL35B, RPS11A, SEC14, EAR1, GUK1, SRX1, BUD16, HTA1, COS1, PUG1, AHC1, MRS2, LSM7, ERG9, SCD5, TPS1, GAS3, ELO3, LPX1, YHI9, MID2, AGA2, GIC2,
RPL31A, RPL25, SSE2, HSP150, RLM1, YHK8, GCD11, PTR2, SRV2, PXA1, TIM8, RPS27A, SCC4, RPP0, GRE2, RPS31, TIR2, TY3A-G, RGP1, TOM6, SWF1, IRS4, YAP7, CNL1, SAS4,
SLY41, TPO1, MDM10, KTR2, RPS30A, ISA2, DEP1, THG1, VPS75, HEK2, ERD2, DUT1, GTT2, FCY1, RPS11B, RIM21, MAK32, RML2, RPL23B, KES1, LAC1, AHP1, SDS23, RPN13, RPS17B,
YCK1, RPL27B, PGK1, SOD1, TAT2, VPS65, FZO1, RPN4, FRQ1, URA1, QCR6, SUN4, NDL1, DCS2, HSP10, PTC2, PIR1, ENA1, NUP159, RPB10, APS1, STE24, HPF1, ARE2, ISD11,
ORC5, MF(ALPHA)1, RPL28, AHC2, RNR3, ERV15, RPL9B, UBP11, RPS6B, RPL33A, TVP18, PGI1, ECM31, TUB2, UBX6, NAT5, RPL26B, ADY3, RPS10A, CRZ1, RPS22A, OST3, MET17, AIM17, FDC1,
HHT1, RPB9, LGE1, MET16, ATP17, CCC1, CUP1-1, SHB17, MAD2, RPP1A, IZH3, HSV2, HHF1, TRS20, RPE1, RPS0B, PTH1, OAC1, HUG1, PGA2, AVT3, CYS4, ZTA1, HXT4, HMS2,
RPS30B, DDI3, TIM50, FRE8, GNA1, YAK1, TRX1, SGS1, UTH1, STR2, PDC1, LSB1, TOM7, PHO85, OYE3, SPB1, COX15
